Organism: Homo sapiens
Source: Human Phenotype Ontology gene annotations

Genes with this phenotype in their diseases (1):
- NHS (NHS actin remodeling regulator): Nance-Horan syndrome (OMIM:302350, 3/3)

Phenotype: Screwdriver-shaped incisors
An abnormality of morphology of the incisor tooth in which the tooth is shaped like a screwdriver blade, i.e., having a rhomboid shape.
Identifier: HP:0006346
Synonyms: Screwdriver shaped front teeth
Parent terms: is a Abnormal incisor morphology
